Organism: Mus musculus
Source: Mouse Genome Informatics, Mammalian Phenotype annotations of single-gene genotypes
Further genes annotated only to more specific terms: 1951

Genes whose perturbation gives this phenotype (2):
- Dnajc10 (DnaJ heat shock protein family (Hsp40) member C10): Dnajc10<tm1Lex>/Dnajc10<tm1Lex>
- Dnm2 (dynamin 2): Dnm2<tm2.1Ics>/Dnm2<+> PMID:32129442

Phenotype: decreased total tissue mass
decreased physical bulk or volume of the body including lean body mass, fat body mass, and bone tissue
Identifier: MP:0012322
Parent terms: is a abnormal total tissue mass
Child terms with annotated genes: decreased body weight (1953)
